Gene set: Tracheal Diseases
Species: Homo sapiens
Database: Enrichr library DisGeNET
Set type: genes associated with a disease
Resource: https://www.disgenet.org

Genes (70):
ACE2, AHSG, AMN, ANO1, BPIFA1, BPIFB1, CALCA, CD81, CEACAM6, CFTR, CKAP4, COL2A1, CYP2A13, DICER1, DNAI1, DNAI2, DSC1, DSC3, EGFR, FHIT, HGF, IFITM1, IFITM2, IFNA1, IFNA13,
IL17B, IL18, IL6, IL7R, KLK5, LCN1, MIR30A, MMP7, MSC, MUC2, MUC3A, MUC5AC, MUC5B, NLRC4, NLRP1, NLRP3, NTRK2, ODAM, OTUD4, PRLR, RPE65, RPS6, RTKN, SARS1, SCGB1A1,
SCGB3A1, SCGB3A2, SERPINF1, SLC25A37, SLC9A2, SPDEF, STAT6, TMPRSS2, TNF, TNFRSF11B, TP63, TRAF4, TRPA1, TRPV1, UGT2A1, UVRAG, VANGL2, VCAM1, VEGFC, WFDC2
